Organism: Mus musculus
Source: miEAA, miRBase Seed family mature

microRNAs (1):
- mmu-miR-1298-5p

microRNA set: UCAUUCG
